Silicosis
Homo sapiens, Enrichr library Rare Diseases AutoRIF ARCHS4 Predictions

Set type: genes associated with a disease
Resource: https://amp.pharm.mssm.edu/geneshot/

Genes (200):
ABCD1, ACP5, ACSL1, ADA2, ADGRE2, ADORA2A, AIF1, AMPD3, AOAH, AP5B1, APOBR, ARAP1, ARHGAP31, BCL3, C1QA, C1QC, C3AR1, C5AR1, CAPG, CASP5, CCL3L3, CCR1, CCR5, CCRL2, CD14,
CD163, CD274, CD4, CD40, CD53, CD68, CD86, CEBPB, CH507-9B2.1, CMKLR1, CREG1, CSF1R, CTSB, CTSD, CTSH, CTSS, CTSZ, CXCL16, CXCL3, CXCL8, CYBA, CYBB, CYTH1, CYTH4, DHX58,
DRAM1, EFHD2, EHD1, ELF4, ELL, EMILIN2, FCER1G, FCGRT, FERMT3, FLVCR2, FOLR2, FOSL2, FTL, GADD45B, GBP2, GM2A, GNAI2, GPR132, GPR84, GRAMD1A, GRN, HCK, HCLS1, HELZ2, HLA-A,
HLA-DRB1, ICAM1, IER3, IFI30, IFNGR2, IL10RA, IL1B, IL1RN, IL27, IRAK2, IRF1, IRF5, ITGAX, KMO, LACTB, LAMP1, LAPTM5, LCP2, LGALS9, LGMN, LILRB1, LILRB2, LILRB3, LILRB4, LILRB5,
LITAF, LYN, MAN2B1, MAP2K3, MAPKAPK2, METRNL, MGAT1, MMP19, MMP9, MOB3C, MSC, MVP, MYO1G, MYO9B, NCF2, NCKAP1L, NFKB1, NFKB2, NFKBIE, NINJ1, NOD2, NPC2, NPL, NR1H3, OASL,
OGFR, OSCAR, PARP12, PFKFB3, PIK3AP1, PIK3R5, PILRA, PIM3, PLAUR, PLEK, PLEKHO1, PLEKHO2, PPP1R18, PRKCD, PSAP, PTPN6, RAB20, RAB7B, RAPGEF1, RELB, RHOG, RIN3, RNASE1, RNF19B, RPS6KA1,
SBNO2, SECTM1, SIGLEC1, SIGLEC9, SIRPA, SLAMF7, SLC15A3, SLC2A6, SLC43A2, SLC7A7, SOCS1, SOCS3, SOD2, SPHK1, SPI1, SQOR, SRC, STAB1, STAT5A, STAT6, STX11, STXBP2, SUSD6, TAP1, TBXAS1,
TCIRG1, THEMIS2, TICAM1, TLR2, TMBIM1, TMEM127, TNF, TNFAIP2, TNFAIP8, TNFRSF14, TNFRSF1B, TNFSF13, TNIP1, TOM1, TPP1, TRAF1, TRIM25, TYMP, TYROBP, UNC93B1, VASP, VAV1, VSIG4, ZC3H12A, ZNFX1
